# CAMK2D human kinase ARCHS4 coexpression

Organism: Homo sapiens
Source: Enrichr library ARCHS4 Kinases Coexp
Set type: genes whose expression correlates most with the named gene across public RNA-seq samples
Resource: http://amp.pharm.mssm.edu/archs4

Genes (299):
ABCA1, AC006011.4, AC093166.3, ACAA2, ACSM6, ACSS3, ADAM10, ADCY10, AEBP2, AKR1D1, ALDH6A1, ANKRD40, ANO5, ANP32E, APOA1, APOA2, ARF6, ARHGAP1, ARHGAP42, ARID5B, ARRDC3, ARRDC4, ARSJ, ARSL, ATP6V1G1P7,
ATRX, AXL, B4GALT4, BACE1, BAG4, BICC1, BROX, C14orf93, C1GALT1, C1orf198, C6orf62, CACUL1, CALM2, CALU, CAP2, CAPZA1, CARNMT1, CBR4, CCDC81, CCDC90B, CD99, CDC42BPA, CDH2, CDS2, CEP350,
CER1, CFL2, CHP1, CNEP1R1, CNGB3, CNOT2, CNOT9, COPB1, CPE, CPEB4, CPNE3, CPNE8, CSNK1A1, CWC27, CYP4F24P, CYSTM1, DAAM1, DAB1, DCPH1, DCUN1D1, DDAH1, DENND2C, DNAJC15, DNAJC16, DNAJC3,
DSN1, DST, DSTN, EEA1, EHHADH, EIF2S3, EML4, ENAH, ENPP7P4, ENPP7P8, ERBB4, ERLEC1, ERO1A, ETNK1, EVI5, EXPH5, F10, FAM114A1, FAM171B, FAM76A, FAP, FCF1P5, FKBP9, FNIP1, GLG1,
GOLGA4, GOLIM4, GPC6, GPR22, GRIA3, GXYLT2, HACD3, HIGD1A, HNF1B, IAH1, IBTK, ID4, IDH1, IGDCC4, INO80D, INSL6, ITCH, ITGA2, JKAMP, KDELR3, LAMP2, LARP4B, LCLAT1, LDB2, LIFR,
LIMCH1, LIN7C, LSM12, MAPK1IP1L, MARCKS, MCC, MCOLN3, MDH1, MEPE, MFAP1, MIER1, MIR1915HG, MORF4L1, MORF4L2, MRPS21P8, MSANTD1, MTND5P13, MYCT1, NAA15, NAA20, NAB1, NHSL1, NIN, NINL, NT5DC3,
OCLN, OPN1SW, OSTC, OTOGL, P4HA1, PAFAH1B2, PCNP, PDCD4, PDGFRA, PDZK1, PER2, PGGT1B, PGM3, PHACTR2, PLA2G12B, PLSCR2, POLB, POLR2D, PPIL4, PPP1CB, PPP6R3, PRDX3, PRELID3B, PSMB5, PSMD12P1,
PTEN, PTGR1, RAB18, RAB21, RAB33B, RAB3B, RANBP17, RAP2B, RAP2C, RARS2, RBBP4, RBM41, RBMS3, RBMXP1, RDX, REEP3, REV3L, RFX6, RGPD5, RGPD6, RHOBTB3, RIF1, RIN2, RNF217, RP11-139K1.2,
RP11-15E18.5, RP11-16E23.4, RP11-203I2.2, RP11-460G11.2, RP11-52B19.1, RP11-611O2.3, RP11-618P13.1, RP11-665C16.1, RP11-747H12.7, RP11-758I14.3, RPL7L1P1, RPL9P30, RPL9P32, RRAGD, RSPRY1, SAMD8, SAR1A, SAR1B, SC5D, SCG5, SCN7A, SDCBP, SEC22B, SEC31A, SEMA5A,
SEPTIN11, SEPTIN7, SERINC5, SERPINB9, SGCB, SGCE, SGPL1, SKIL, SKP1, SLC30A7, SLC39A10, SLC39A9, SMAD2, SMU1, SNX24, SRFBP1, SRGAP2, SRGAP2B, SRGAP2C, SRPRB, SRSF6, SSR1, ST8SIA4, STRN3, SYAP1,
SYNC, SYNE2, SYNJ2BP, TAF1, TBC1D24, TBL1XR1, TFPI, TLK1, TM4SF4, TMED4, TMEM209, TMEM263, TMEM33, TMEM41B, TMTC3, TOMM20L, TOR1AIP2, TRIM59, TRIP11, TSC22D2, TSPYL1, TTL, TTR, TULP4, TXLNA,
UBA6, UBE2G1, UBE2W, UBE4A, UBR2, UGCG, USP53, UTP25, WNT3, WNT5A, WSB2, WTAP, XCR1, YWHAZ, ZDBF2, ZDHHC2, ZFX, ZNF251, ZNF451, ZNF486, ZNF518B, ZNF569, ZNF662, ZNF826P
